# SCC-4 cell

Organism: Homo sapiens
Source: Enrichr library Tissue Protein Expression from ProteomicsDB
Set type: proteins with high abundance in a cell line or tissue by mass spectrometry
Resource: https://www.proteomicsdb.org/

Genes (301):
VPS35L, TRAT1, P2RY8, LRRC41, SLC22A10, CLDN1, CREB3L3, MMS22L, GABARAPL3, SLC33A1, FADS1, ARMS2, MGST1, HEMK1, HLA-DQA2, RANBP6, SEMA4F, TMEM161A, GMCL2, SLC35F1, SEC61B, DSE, NLRC3, LBX1, ALG6,
WNK1, CNNM1, LIPM, HMCN1, LPGAT1, ANKRD22, KCNS2, DAOA, GNG10, EIF4A1, SMAGP, ITM2B, ANO1, FCRL5, MYBBP1A, PRDM9, HTR1D, VPS52, BBS4, HCFC1R1, INTS1, POLR3B, LPCAT1, NFRKB, MARK3,
HMMR, SAXO4, KRTAP19-5, PPDPFL, ZHX2, COG4, TBX5, PRRX2, IL31, CDS1, SLC61A1, LRRC24, MBOAT1, PVRIG, RPL5, PLXNA3, IFTAP, FER1L6-AS1, PSMD2, DNASE2B, WLS, MICA, DDX11, NT5DC2, SMC2,
MRPL27, LINC00470, RNF123, ATG9A, SACK1D, AGPAT5, GHRH, PIGM, DOCK11, EMC4, PLAAT4, PHKB, GPAA1, NIBAN3, CRLF2, YIPF3, FADS2, CUL1, LINC00527, FBXL16, DUSP7, PRPF8, TLCD1, KRT7, SLC2A10,
RHBDD2, ISOC2, PLAG1, UBAC2, PTGES, ADRM1, ART5, SCD5, DYNLT4, P4HA1, LCK, SIRT3, ALG1, ZNF345, RPL34, C1QTNF8, COG3, TACSTD2, MAP4K2, ACVR2A, KCTD19, EIF2AK1, DYNLL2, GPAT3, RIN1,
TMEM164, NKX6-2, FBXL14, FGF19, CERS5, TUBGCP3, TBC1D5, SLC71A2, MAGEB6, DNAAF5, DNAAF8, SPATS1, KCNH6, OSBPL3, GEMIN5, RPL7, FBXL18, CBY3, GLP1R, SERPINA12, PSMC1, B9D2, TEX47, SLC25A40, SRPRB,
TMBIM6, KDM4D, KLF7, ZSWIM5, KIDINS220, PITX1, PKD1L3, SLC38A2, BMP10, SLC22A1, LBX2, RIMS3, TTC27, GPR19, OR2V1, ADRA1B, CELF6, IFNA2, RIMBP3, CRTAP, FIRRM, CCNT2, VPS53, POLD1, NBAS,
MED1, TBC1D29P, GBP6, OLIG1, CIBAR2, BOLL, MMP14, EMCN, SLC5A1, MFRP, GHSR, TMEM147, FER1L6-AS2, ATM, HSPA2, SRD5A3, ATAD3B, FTHL17, ANXA2P2, SLC1A2, ZNF154, RFC3, ISL2, COXFA4, CEP164,
ATP1B3, TTLL1, TELO2, KSR2, ALG12, AKIP1, INF2, SYNE2, HS3ST5, SLC35C1, ZNF577, IL33R, BSX, ST7, CANX, SLC35B1, NCAPG2, OSBPL8, EPHA7, NEFM, HIPK3, FGFR3, PIGK, NPAS4, RTTN,
INTS5, ARGFX, URB1, CIMAP1D, MAP3K4, GRID2IP, SLC25A29, SRP68, SIK3, DYM, UBE3B, NARF, MKX, ZNF512, DLC1, HOXC13, ZNF813, KLHDC1, NEK1, ZNF440, CDCA8, CNST, ACTL8, RND2, SAXO1,
NUBP2, CNBP, RFC2, EDN3, CCDC154, SAMD9, FEM1B, GRSF1, CXCR5, ACSL3, STEAP1, MRPS15, EGR4, CDR2, SHPRH, HLA-DMA, INVS, FAM168B, P3H4, MNAT1, DMD, MYO1H, RAB1B, APOBEC3C, CYP26C1,
BDH1, KNTC1, BEX5, ZFHX3, FAM151B, EEF1E1, POLRMT, FGFR2, SLC25A32, OSBPL10, RPL17, MACO1, RDH10, CDK6, MACC1, VPS50, NIPAL3, OR6J1, KIF13A, SUN2, HACD2, MR1, PNPLA8, KRT84, POLH,
ANKRD60
